Gene list: Postaxial polydactyly type B ORPHA:93335
Species: Homo sapiens
Database: Enrichr library Orphanet Augmented 2021
Set type: genes associated with a disease
Resource: http://www.orphadata.org/

Genes (102):
- CPZ (carboxypeptidase Z)
- GJA1 (gap junction protein alpha 1)
- MAGED4B (MAGE family member D4B)
- SRPX (sushi repeat containing protein X-linked)
- LOXL1 (lysyl oxidase like 1)
- DACT1 (dishevelled binding antagonist of beta catenin 1)
- FLNC (filamin C)
- TMEM47 (transmembrane protein 47)
- COL13A1 (collagen type XIII alpha 1 chain)
- FBLN1 (fibulin 1)
- ARHGEF10 (Rho guanine nucleotide exchange factor 10)
- GLI2 (GLI family zinc finger 2)
- FKBP10 (FKBP prolyl isomerase 10)
- KIF7 (kinesin family member 7)
- CSPG4 (chondroitin sulfate proteoglycan 4)
- THY1 (Thy-1 cell surface antigen)
- ARHGEF25 (Rho guanine nucleotide exchange factor 25)
- FGD1 (FYVE, RhoGEF and PH domain containing 1)
- PCDH18 (protocadherin 18)
- NLGN2 (neuroligin 2)
- FGFR1 (fibroblast growth factor receptor 1)
- PDZRN3 (PDZ domain containing ring finger 3)
- LLGL1 (LLGL scribble cell polarity complex component 1)
- FZD2 (frizzled class receptor 2)
- COL5A2 (collagen type V alpha 2 chain)
- SFRP2 (secreted frizzled related protein 2)
- EDNRA (endothelin receptor type A)
- SSC5D (scavenger receptor cysteine rich family member with 5 domains)
- NID2 (nidogen 2)
- NOTCH3 (notch receptor 3)
- FZD7 (frizzled class receptor 7)
- MN1 (MN1 proto-oncogene, transcriptional regulator)
- COL6A1 (collagen type VI alpha 1 chain)
- TENM3 (teneurin transmembrane protein 3)
- KIRREL1 (kirre like nephrin family adhesion molecule 1)
- TPM2 (tropomyosin 2)
- P3H3 (prolyl 3-hydroxylase 3)
- TRPC4 (transient receptor potential cation channel subfamily C member 4)
- FBN2 (fibrillin 2)
- MAGED4 (MAGE family member D4)
- ADAMTS7 (ADAM metallopeptidase with thrombospondin type 1 motif 7)
- LOXL2 (lysyl oxidase like 2)
- ADAMTS12 (ADAM metallopeptidase with thrombospondin type 1 motif 12)
- COL11A1 (collagen type XI alpha 1 chain)
- HMCN1 (hemicentin 1)
- TCF7L1 (transcription factor 7 like 1)
- PXDN (peroxidasin)
- BNC2 (basonuclin zinc finger protein 2)
- GLT8D2 (glycosyltransferase 8 domain containing 2)
- PCOLCE (procollagen C-endopeptidase enhancer)
- ANGPTL2 (angiopoietin like 2)
- COL4A1 (collagen type IV alpha 1 chain)
- IGDCC4 (immunoglobulin superfamily DCC subclass member 4)
- COL4A2 (collagen type IV alpha 2 chain)
- CACHD1 (cache domain containing 1)
- GFPT2 (glutamine--fructose-6-phosphate transaminase 2)
- FSTL1 (follistatin like 1)
- MOXD1 (monooxygenase DBH like 1)
- TEAD2 (TEA domain transcription factor 2)
- ADAMTS1 (ADAM metallopeptidase with thrombospondin type 1 motif 1)
- TNC (tenascin C)
- SERPINH1 (serpin family H member 1)
- BOC (BOC cell adhesion associated, oncogene regulated)
- FBXL7 (F-box and leucine rich repeat protein 7)
- WNT5A (Wnt family member 5A)
- COL6A2 (collagen type VI alpha 2 chain)
- FAT4 (FAT atypical cadherin 4)
- ZNF423 (zinc finger protein 423)
- SCARF2 (scavenger receptor class F member 2)
- PDGFRB (platelet derived growth factor receptor beta)
- NFATC4 (nuclear factor of activated T cells 4)
- FBN1 (fibrillin 1)
- NES (nestin)
- SNAI2 (snail family transcriptional repressor 2)
- CRMP1 (collapsin response mediator protein 1)
- COL5A1 (collagen type V alpha 1 chain)
- MRC2 (mannose receptor C-type 2)
- ADAMTS15 (ADAM metallopeptidase with thrombospondin type 1 motif 15)
- MMP2 (matrix metallopeptidase 2)
- SH3PXD2B (SH3 and PX domains 2B)
- SYDE1 (synapse defective Rho GTPase activating protein 1)
- ADGRB2 (adhesion G protein-coupled receptor B2)
- PABPC4L (poly(A) binding protein cytoplasmic 4 like)
- GLI1 (GLI family zinc finger 1)
- TWIST2 (twist family bHLH transcription factor 2)
- GLI3 (GLI family zinc finger 3)
- CALD1 (caldesmon 1)
- GLIS2 (GLIS family zinc finger 2)
- SFRP1 (secreted frizzled related protein 1)
- ANTXR1 (ANTXR cell adhesion molecule 1)
- EDIL3 (EGF like and discoidin domains 3)
- SMO (smoothened, frizzled class receptor)
- MFGE8 (milk fat globule EGF and factor V/VIII domain containing)
- ADAMTSL1 (ADAMTS like 1)
- ADGRA2 (adhesion G protein-coupled receptor A2)
- COL1A1 (collagen type I alpha 1 chain)
- GPX8 (glutathione peroxidase 8 (putative))
- GAS1 (growth arrest specific 1)
- SLIT2 (slit guidance ligand 2)
- MFAP2 (microfibril associated protein 2)
- COL12A1 (collagen type XII alpha 1 chain)
- GPR176 (G protein-coupled receptor 176)
